Set: MAPK Cascade(Mus musculus)
Species: Mus musculus (genes given as human orthologs)
Database: Harmonizome dataset WikiPathways Pathways 2014
Link: http://www.wikipathways.org/instance/WP251_r71729
Set type: pathway

Genes (29):
ARAF, BRAF, ELK1, HRAS, JUN, KRAS, MAP2, MAP2K1, MAP2K2, MAP2K3, MAP2K4, MAP2K6, MAP2K7, MAP3K1, MAP3K12, MAP3K2, MAP3K3, MAPK1, MAPK10, MAPK12, MAPK14, MAPK3, MBP, NRAS, PLCB3,
RAF1, RASA3, RRAS, SIPA1
